SH2B2 (Homo sapiens): relations recorded in curated interaction databases

SH2B2 interacts with AKT1 (HPRD) [PMID 16141217]; ASB6 (IntAct/BioGRID) [PMID 32296183]; BRD7 (HPRD) [PMID 15383276]; BTK (HPRD) [PMID 10872802]; CBL (IntAct/BioGRID/HPRD) [PMID 9233773, 9989826, 10374881, 11997497, 15737992, 17620296 and 1 more]; CEP126 (HPRD) [PMID 15383276]; CHD3 (HPRD) [PMID 15383276]; CLK1 (IntAct/BioGRID) [PMID 32296183]; CLK3 (IntAct/BioGRID) [PMID 32296183]; DEFB1 (HPRD) [PMID 15383276]; DUSP13A (BioGRID) [PMID 32296183]; DUSP13B (IntAct/BioGRID) [PMID 32296183]; EGFR (BioGRID) [PMID 22973453]; EMG1 (HPRD) [PMID 15946664]; EPOR (BioGRID/HPRD) [PMID 10374881]; ERBB2 (IntAct/BioGRID) [PMID 16273093, 22973453]; ERBB4 (BioGRID) [PMID 22973453]; FAM124B (IntAct/BioGRID) [PMID 32296183]; FAM90A1 (IntAct/BioGRID) [PMID 32296183]; FEZ1 (HPRD) [PMID 15383276]; FYN (HPRD) [PMID 10872802]; GIT1 (HPRD) [PMID 15383276]; GNE (HPRD) [PMID 17118363]; GRB2 (BioGRID/HPRD) [PMID 9233773, 9856458]; HAP1 (HPRD) [PMID 15383276].
SH2B2 interacts with HCK (IntAct/BioGRID) [PMID 32296183]; IL36RN (IntAct/BioGRID) [PMID 32296183]; INPPL1 (BioGRID) [PMID 17620296]; INSR (BIND/BioGRID/HPRD) [PMID 10196204, 14690593, 15031295, 17620296]; JAK1 (HPRD) [PMID 11751854]; JAK2 (IntAct/BioGRID/HPRD) [PMID 10374881, 10872802, 15767667]; JAK3 (HPRD) [PMID 10872802]; KIT (HPRD) [PMID 10872802, 12444928]; LAMTOR1 (BioGRID) [PMID 34079125]; LMO3 (IntAct/BioGRID) [PMID 32296183]; LTK (IntAct/BioGRID) [PMID 35384245]; LYN (HPRD) [PMID 10872802]; MAGEH1 (IntAct/BioGRID) [PMID 32296183]; MCRS1 (IntAct/BioGRID) [PMID 32296183]; MET (IntAct/BioGRID) [PMID 24728074]; MTDH (BioGRID) [PMID 22199357]; NSG2 (HPRD) [PMID 15383276]; NTRK1 (BioGRID/HPRD) [PMID 9856458, 25921289]; NTRK2 (HPRD) [PMID 9856458]; PABPC4 (HPRD) [PMID 15383276]; PDGFRB (IntAct/BioGRID) [PMID 9989826]; PIAS4 (HPRD) [PMID 15383276]; PLEKHA3 (IntAct/BioGRID) [PMID 32296183]; PRPS2 (BioGRID) [PMID 33961781]; PTPN11 (IntAct) [PMID 35384245].
SH2B2 interacts with RAB6B (IntAct/BioGRID) [PMID 32296183]; SETDB1 (HPRD) [PMID 15383276]; SH2B1 (BioGRID) [PMID 15767667]; SHC1 (BioGRID/HPRD) [PMID 9233773]; SORBS1 (BioGRID/HPRD) [PMID 11997497, 15031295, 17548467]; SYK (HPRD) [PMID 10872802]; TLE5 (IntAct/BioGRID) [PMID 32296183]; TLNRD1 (IntAct/BioGRID) [PMID 32296183]; TNFSF13B (HPRD) [PMID 15231829]; TOP3B (BioGRID) [PMID 35748872]; TRIM25 (BioGRID) [PMID 29117863]; USP2 (IntAct/BioGRID) [PMID 32296183]; VPS33A (BioGRID) [PMID 29778605]; WDR83 (IntAct/BioGRID) [PMID 26186194, 28514442, 33961781]; ZNF414 (IntAct/BioGRID) [PMID 32296183]; ZNF417 (IntAct/BioGRID) [PMID 32296183].